# glycoprotein catabolic process

Organism: Aspergillus nidulans FGSC A4
Source: Gene Ontology annotations
Aspect: biological process
Evidence codes: IBA biological aspect of ancestor

The chemical reactions and pathways resulting in the breakdown of a glycoprotein, a protein that contains covalently bound glycose (i.e. monosaccharide) residues; the glycose occurs most commonly as oligosaccharide or fairly small polysaccharide but occasionally as monosaccharide.

Genes annotated directly: involved in, IBA (8):
ANIA_01197, ANIA_02325, ANIA_03054, ANIA_03764, ANIA_10672, mndA, mndB, png1

Further genes annotated to more specific terms (4):
- ANIA_11163 (uncharacterized protein)
- ANIA_07634 (sulfatase family protein)
- ANIA_11149 (sulfatase family protein)
- ANIA_08341 (sulfatase family protein)

Identifier: GO:0006516
Synonyms: glycoprotein breakdown; glycoprotein catabolism; glycoprotein degradation
Parent terms: is a glycoprotein metabolic process; is a protein catabolic process; is a carbohydrate derivative catabolic process
Child terms with annotated genes: proteoglycan catabolic process (3); ubiquitin-dependent glycoprotein ERAD pathway (1)
